PRR5 (Homo sapiens): relations recorded in curated interaction databases

PRR5 interacts with BNIP2 (HPRD) [PMID 12944407]; BRCA1 (BioGRID) [PMID 22990118, 31771139]; CIR1 (BioGRID) [PMID 33961781]; CTNNA3 (IntAct/BioGRID) [PMID 32296183]; CTTN (HPRD) [PMID 15064355]; CUL3 (BioGRID) [PMID 35563538]; DESI1 (IntAct/BioGRID) [PMID 32296183]; DLG1 (IntAct) [PMID 24550280, 29144123, 30126976]; FLNA (IntAct) [PMID 17461779]; GIMAP1 (BioGRID) [PMID 33961781]; GPSM3 (IntAct/BioGRID) [PMID 32296183]; HGS (IntAct/BioGRID) [PMID 32296183]; HNRNPCL1 (BioGRID) [PMID 33961781]; HNRNPL (BioGRID) [PMID 28611215]; HSPA1A (IntAct) [PMID 17461779]; HSPA1B (IntAct) [PMID 17461779]; KCTD12 (BioGRID) [PMID 33961781]; KRAS (BioGRID) [PMID 34079125]; LAMTOR1 (BioGRID) [PMID 34079125]; MAPKAP1 (IntAct/BioGRID) [PMID 17461779]; MLST8 (IntAct/BioGRID) [PMID 17461779]; MTOR (IntAct/BioGRID) [PMID 17461779, 18505677]; OCLN (BioGRID) [PMID 34079125]; OTUD4 (IntAct) [PMID 17461779]; PRMT5 (IntAct) [PMID 17461779].
PRR5 interacts with PRPF31 (IntAct) [PMID 17461779]; RAC1 (BioGRID) [PMID 31871319]; RBM10 (IntAct) [PMID 17461779]; RC3H2 (BioGRID) [PMID 30209976]; RHOA (HPRD) [PMID 12944407]; RHOD (BioGRID) [PMID 31871319]; RHOF (BioGRID) [PMID 31871319]; RHOG (BioGRID) [PMID 31871319]; RHOH (BioGRID) [PMID 31871319]; RHOJ (BioGRID) [PMID 31871319]; RHOQ (BioGRID) [PMID 31871319]; RICTOR (IntAct/BioGRID) [PMID 17461779, 35973513]; RPS9 (IntAct) [PMID 17461779]; SFN (IntAct/BioGRID) [PMID 33961781, 36931259]; SH3GL1 (HPRD) [PMID 15944398]; TUBA1B (IntAct) [PMID 17461779]; USHBP1 (IntAct/BioGRID) [PMID 32296183]; WDR5 (IntAct/BioGRID) [PMID 27705803]; WDR77 (IntAct) [PMID 17461779]; YWHAB (IntAct/BioGRID) [PMID 28514442, 33961781, 36931259]; YWHAE (IntAct/BioGRID) [PMID 31980649, 36931259]; YWHAG (IntAct/BioGRID) [PMID 28514442, 33961781, 36931259]; YWHAH (IntAct/BioGRID) [PMID 28514442, 33961781, 36931259]; YWHAQ (IntAct/BioGRID) [PMID 28514442, 33961781, 36931259]; YWHAZ (BioGRID) [PMID 36931259].
PRR5 is in a complex with MAPKAP1 (IntAct) [PMID 14681455, 15268862, 17461779, 22500797, 29424687, 29567957]; MLST8 (IntAct) [PMID 14681455, 15268862, 17461779, 22500797, 29424687, 29567957]; MTOR (IntAct) [PMID 14681455, 15268862, 17461779, 22500797, 29424687, 29567957]; RICTOR (IntAct) [PMID 14681455, 15268862, 17461779, 22500797, 29424687, 29567957].